# mmu-miR-669h-5p

Organism: Mus musculus
Source: RegNetwork

Targets (87):
Abhd13 Adam22 Alkbh5 Ap3s1 Arih1 Atl1 Atp2b2 Atxn7l3 Bcl7a Btbd3 Cadm2 Camk1d Camta1 Ccdc88a Celf2 Cnih1 Col11a1 Coq8a Ctdnep1 Ctnna2 Dcp1a Echdc1 Efr3a Eif5b Enah
Ep300 Epc2 Epha4 Esrrg Etf1 Fam114a2 Fbxl22 Fyn Gse1 Hapln1 Ints6l Lin28b Lpcat3 Map3k12 Mier3 Mllt3 Mtf2 Mtmr4 Naa30 Ndrg3 Neurod1 Nol4l Oga Olfm1 Plscr3
Ppp3cb Ppp4r2 Qki Rfx3 Rnf44 Rps6kb1 Satb2 Sbno1 Scn1b Scn8a Sec24a Setd2 Slc24a2 Slc9a1 Smox Snx27 Sptbn1 Stag1 Syt1 Syt9 Szrd1 Tanc2 Tbc1d15 Tenm4 Tlcd4
Tnrc6c Tomm70a Usp32 Vat1l Vezf1 Vstm2a Wapl Yes1 Ywhaq Zfp275 Zfp592 Zmym2
